# PD230370

Organism: Homo sapiens
Source: Probes & Drugs

Targets (5):
- NOD2 (nucleotide binding oligomerization domain containing 2): biochemical pActivity 5.65
- NOD1 (nucleotide binding oligomerization domain containing 1): biochemical pActivity 5.29
- TNF (tumor necrosis factor): biochemical pActivity 5.13
- KMT2A (lysine methyltransferase 2A): biochemical pActivity 4.15
- MEN1 (menin 1): biochemical pActivity 4.55
